Phenotype: swollen septated spheroid vegetative cell
Species: Schizosaccharomyces pombe
Database: PomBase single-locus phenotype annotations
Description: A cell morphology phenotype observed in the vegetative growth phase of the life cycle in which a cell is shaped in the form of a spheroid, has one or more septa, and has a larger volume than normal. In a swollen cell, both length and diameter may be greater than normal, although the cell is only considered elongated if the length:diameter ratio is also greater than normal.
Identifier: FYPO:0002240
Synonyms: septated spheroid vegetative cell with increased cell volume; swollen septated rounded vegetative cell
Parent terms: is a swollen spheroid vegetative cell; is a septated spheroid vegetative cell
Child terms with annotated genes: inviable swollen septated spheroid vegetative cell (2)

Genes whose perturbation gives this phenotype (3):
- ero12 (ER protein folding oxidoreductin Ero1b): ero12delta (deletion, microscopy) PMID:23697806
- rga1 (Rho-type GTPase-activating protein Rga1): rga1delta (deletion, microscopy) PMID:11737264
- trs120 (TRAPP complex subunit Trs120): trs120-ts1 (amino_acid_mutation, Not assayed or wild type, microscopy) PMID:27082518

Further genes annotated to more specific terms (2):
orb6 paa1
